Transcription factor: Relb (Relb proto-oncogene, NFKB subunit)
Species: Mus musculus
Database: TFLink, small- and large-scale evidence

Targets (1670):
1700064H15Rik, 1810049J17Rik, 1810062G17Rik, 2310033P09Rik, 2410002F23Rik, 2700049A03Rik, 4833439L19Rik, 4930518I15Rik, 4931422A03Rik, 6030452D12Rik, 9430015G10Rik, A830005F24Rik, Aasdh, Abca8b, Abcc5, Abcf3, Abcg4, Abhd10, Abi1, Abr, Abt1, Acaa1a, Acad11, Acad8, Acadsb,
Acbd3, Accs, Acd, Acod1, Acsf3, Acss2, Actb, Actbl2, Actg1, Actl6a, Actn1, Actr2, Adam15, Adap1, Adar, Adcy7, Adgrg6, Ado, Adprh, Aff1, Afg2a, Ago3, Ahsa1, Aim2, Aimp1,
Aire, Ak5, Akap13, Akna, Akt2, Alas1, Aldh18a1, Alg9, Alkbh1, Alyref2, Amacr, Amigo2, Ampd2, Amz2, Anapc13, Ankrd13a, Ankrd13c, Ankrd16, Ano10, Anp32a, Ap1g1, Ap3b1, Ap3s2, Ap4m1, Ap4s1,
Ap5s1, Apba3, Aph1a, Arap1, Arf4, Arf6, Arfgap3, Arfgef2, Arfrp1, Arhgap1, Arhgap10, Arhgap11a, Arhgap22, Arhgap25, Arhgap26, Arhgdib, Arhgef2, Arid1a, Arid4a, Arid4b, Arid5b, Arih1, Arih2, Arl10, Arl2,
Arl6ip1, Arl8b, Armc9, Arpin, Asap1, Asb6, Ascc3, Asxl1, Asxl2, Ate1, Atf1, Atf2, Atf3, Atf7, Atf7ip, Atg10, Atg16l2, Atg4b, Atg5, Atg9a, Atosb, Atp13a1, Atp2c1, Atp5f1c, Atp5mc1,
Atp5mc3, Atp5pd, Atp6v0a1, Atp6v0b, Atp6v0c, Atp6v0d1, Atp6v1f, Atp8a1, Atpsckmt, Atxn7l1, Auh, Aurkaip1, AW146154, Axl, B230217C12Rik, B3galnt2, B3galt6, B430305J03Rik, Bad, Banf1, Batf2, Baz2a, Bbc3, BC035044, Bcas3,
Bcl2a1c, Bcl2l1, Bcl2l11, Bcl3, Bcl7c, Bclaf1, Bhlhe40, Birc2, Birc3, Birc6, Bivm, Blcap, Blnk, Bmf, Bola1, Borcs6, Bpnt1, Braf, Brd7, Btaf1, Btg2, C130050O18Rik, C3, C3ar1, Ca13,
Cab39, Cab39l, Cacna2d1, Cactin, Calhm4, Calm1, Calm2, Calm3, Calr, Cand1, Capns1, Caprin1, Casp4, Cast, Cat, Cbl, Cbx7, Ccar2, Ccdc102a, Ccdc127, Ccdc13, Ccdc15, Ccdc159, Ccdc17, Ccdc18,
Ccdc180, Ccdc33, Ccdc47, Ccdc50, Ccdc71, Ccdc87, Ccdc88b, Ccdc97, Ccl17, Ccl22, Ccl3, Ccl6, Ccl9, Ccnd1, Ccnd2, Ccnd3, Ccng2, Ccnl1, Ccnt1, Ccr5, Ccr9, Cct2, Cct5, Cd200r3, Cd200r4,
Cd2bp2, Cd300a, Cd33, Cd37, Cd40, Cd48, Cd53, Cd63, Cd82, Cdan1, Cdc123, Cdc23, Cdc26, Cdc40, Cdc42ep2, Cdc42ep4, Cdc42se1, Cdca2, Cdh23, Cdiptos, Cdk2, Cdk5rap1, Cdkl4, Cdkn1a, Cdkn2a,
Cdkn2c, Cdpf1, Cebpg, Cenpa, Cenpc1, Cenpl, Cep104, Cep162, Cep68, Cers6, Cert1, Cfdp1, Cfl1, Cflar, Chchd7, Chd2, Chfr, Chmp5, Chmp7, Chpf2, Ciao2a, Cic, Cip2a, Cish, Ckap2l,
Ckap5, Clasp1, Clcc1, Clcn3, Cldn1, Clec2d, Clec4a2, Clec4b1, Clec5a, Clint1, Clptm1, Clpx, Cmss1, Cnih4, Cnksr3, Cntrob, Cog1, Cog7, Col15a1, Colgalt1, Comtd1, Cop1, Coq3, Coq4, Coro2a,
Cox18, Cpeb4, Cped1, Cpsf7, Cpt1a, Creb1, Creb3, Crem, Cryl1, Cryz, Csde1, Csf2rb2, Csgalnact2, Csrnp1, Ctbs, Ctnna3, Ctrc, Ctsa, Ctsc, Ctsl, Cttnbp2nl, Cux1, Cwc27, Cx3cr1, Cxcl1,
Cxcl10, Cxcl2, Cxcl9, Cxcr5, Cyb5a, Cycs, Cyp4f13, Cyrib, Cyth1, Cytip, D5Ertd579e, Daam1, Dars2, Dbil5, Dcaf11, Dcaf8, Dck, Dclre1a, Dcstamp, Dctn6, Dcun1d3, Dcun1d5, Ddhd2, Ddx42, Degs1,
Dennd10, Dennd4a, Dennd4b, Denr, Dffb, Dgkz, Dglucy, Dhcr7, Dhx35, Dhx40, Dipk1a, Disp2, Dlec1, Dlgap4, Dmxl2, Dnaja1, Dnajb6, Dnajc10, Dnajc14, Dnajc5, Dnajc7, Dnase2a, Dock10, Dock5, Dop1b,
Dpcd, Dph5, Dph6, Drg2, Dst, Dstn, Dtnb, Dtx4, Dus2, Dusp1, Dusp13, Dusp14, Dusp2, Dusp22, Dusp28, Dusp5, Dusp7, Dynlt4, Dyrk2, Dyrk3, Dzip3, E2f4, Ebag9, Ecd, Ece1,
Edf1, Edrf1, Eea1, Eed, Efcab7, Efcab9, Efhd2, Egln2, Egr2, Ehd1, Eif1ad, Eif3a, Eif3l, Eif4a2, Eif4e, Eif4enif1, Eif4g1, Eif5b, Elk3, Elmo1, Elmo2, Elof1, Elovl7, Emc1, Emc7,
Eme1, Eme2, Eml4, Eml6, Emp1, Entpd7, Epc1, Erap1, Ercc6l2, Ergic1, Ero1a, Esd, Espl1, Etf1, Etfb, Etv1, Etv6, Evi5, Extl1, F10, Fabp12, Fam149b, Fam162a, Fam168b, Fam193b,
Fam53c, Fam8a1, Fancb, Fas, Fastkd3, Fbh1, Fblim1, Fbxl12, Fbxl18, Fbxo22, Fbxo34, Fbxo42, Fbxw2, Fcgr2b, Fcgr4, Fchsd1, Fcrl1, Fdx2, Fdxacb1, Fdxr, Fem1a, Fem1b, Fgf23, Fgf9, Fgr,
Fibp, Fis1, Fjx1, Flcn, Flna, Fmc1, Fnbp1, Fnbp4, Fndc3a, Fndc3b, Fnip1, Fnip2, Fos, Foxj3, Foxp1, Fpr1, Fra10ac1, Frg2f1, Frmd4b, Fscn1, Fth1, Ftl1, Furin, Fxyd5, Fyco1,
G3bp1, Gabpb1, Gabpb2, Gadd45g, Galnt9, Galt, Gan, Gask1b, Gba2, Gbp4, Gbp5, Gbp8, Gbp9, Gdap2, Gdf9, Gem, Gemin2, Gen1, Ggn, Ggnbp2, Ggt7, Gid8, Ginm1, Git2, Gla,
Glb1, Glg1, Glipr1, Glmp, Gm10642, Gm10643, Gm17349, Gm20441, Gm20449, Gm20695, Gm266, Gm26938, Gm29094, Gm5150, Gm5617, Gmcl1, Gmeb2, Gmfg, Gna13, Gna15, Gnas, Gng2, Gnpda1, Golga5, Golt1b,
Gosr2, Gpbar1, Gpbp1, Gpbp1l1, Gpnmb, Gpr137, Gpr176, Gpr180, Gpr19, Gpr35, Gpr84, Gpr85, Gprc5a, Grcc10, Gripap1, Grk2, Grk3, Grk4, Grn, Gse1, Gsk3a, Gspt1, Gsr, Gstcd, Gsto2,
Gstt3, Gtf2a1, Gtf2h2, Gtf3c5, Gtf3c6, Gtpbp1, Gtpbp3, Gucd1, H1f8, H2bc18, H2bc21, H2bc3, H3c2, Haao, Hacd4, Hadhb, Harbi1, Haus2, Haus8, Hcfc1, Hcls1, Hcn3, Hdac5, Hdlbp, Heatr5b,
Heg1, Hells, Hepacam2, Herc4, Hes1, Hes2, Hexim1, Hexim2, Hfe, Hgsnat, Hip1, Hivep1, Hk1, Hltf, Hlx, Hmgcr, Hmox1, Hnrnpa0, Hnrnpa3, Hnrnpd, Hnrnph2, Hnrnpk, Hnrnpu, Hnrnpul2, Homer1,
Hs2st1, Hscb, Hsd17b12, Hsdl2, Hsp90b1, Hspd1, Htra1, Hycc2, Hyou1, Iba57, Ibtk, Icam1, Icam4, Id3, Idh3g, Idi1, Ido2, Ifit1, Ifnb1, Ifnlr1, Ifrd1, Ift140, Ift56, Ift74, Igf1,
Igkc, Igsf6, Ikzf2, Ikzf4, Ikzf5, Il10rb, Il18rap, Il1b, Il1rn, Il23a, Il2ra, Il2rg, Il3ra, Il4i1, Il6st, Il7, Immt, Impa2, Ing4, Inka1, Ino80b, Ino80d, Inpp4a, Insig2, Ints10,
Ints2, Ipmk, Ipo7, Irak2, Irak3, Irf5, Irf8, Irf9, Isca2, Isl2, Isy1, Itfg1, Itga5, Itgam, Itgb3bp, Itgb5, Itpkb, Itpkc, Itprip, Itsn1, Ivns1abp, Jak2, Jarid2, Jmjd1c, Jun,
Junb, Kat7, Katnb1, Kbtbd2, Kcna3, Kcnab1, Kcnab2, Kcnk10, Kctd10, Kctd2, Kctd9, Kdm3a, Kdm4a, Kdm7a, Kif1a, Kif5c, Kin, Kit, Klf13, Klf7, Klhdc10, Klhdc4, Klhdc8b, Klhdc9, Klhl36,
Klk1b11, Klrk1, Kmo, Kmt5a, Kmt5c, Knl1, Kpna1, Kpna7, Kptn, Krcc1, Ktn1, Lair1, Larp7, Lars2, Lcorl, Lcp1, Ldb1, Ldha, Leprot, Letm2, Lgals3bp, Lgi4, Lhfpl4, Lhpp, Lilrb4a,
Lilrb4b, Lin54, Lin7c, Lmna, Lpin2, Lratd2, Lrch3, Lrch4, Lrif1, Lrp11, Lrrc49, Lrrc57, Lrrc63, Lrrc8c, Lrrfip2, Lrrk1, Lsg1, Luc7l, Ly6e, Lypla2, Lyrm1, Lyrm4, Lyzl4, Mab21l3, Maco1,
Mad1l1, Maea, Maf1, Mafb, Maip1, Man1a, Man2a1, Manbal, Map2k7, Mapre2, Marco, Marf1, Mark2, Mars1, Mbnl1, Mcemp1, Mcf2l, Mcfd2, Mcm7, Mdfic, Med13, Med17, Med27, Med29, Med6,
Mef2a, Mef2c, Meig1, Men1, Mepce, Mettl26, Mettl5, Mfsd1, Mfsd12, Mgat4a, Mgat4b, Mgme1, Mgrn1, Midn, Mien1, Mims1, Mis18bp1, Mki67, Mlec, Mlkl, Mllt10, Mllt11, Mlxip, Mmab, Mmp12,
Mmp9, Mnmip1, Mnt, Mob1a, Mogs, Mok, Morc3, Morn2, Mpc1, Mphosph8, Mplkip, Mpv17, Mrfap1, Mrpl18, Mrpl20, Mrpl39, Mrpl4, Mrpl44, Mrpl55, Mrps16, Mrps21, Mrps27, Mrps34, Mrps5, Mrps7,
Mrrf, Mrtfa, Ms4a6b, Msantd2, Mtdh, Mterf4, Mtf2, Mtg1, Mthfd2l, Mtmr12, Mtnap1, Mtrex, Mtrf1l, Mtx1, Mvk, Mx2, Myb, Myc, Myef2, Myl4, Mynn, Myo1g, Mysm1, Naa15, Naa16,
Naa60, Nab2, Nae1, Nap1l4, Nbeal1, Nccrp1, Ncf1, Ncf4, Nck2, Ncoa2, Ncoa6, Ncoa7, Ncor2, Ndc1, Ndel1, Ndufaf1, Ndufaf3, Ndufaf7, Ndufaf8, Ndufb3, Ndufs8, Nedd4, Nedd4l, Nek10, Nek6,
Nek8, Neurl2, Neurl3, Nfe2l1, Nfkb1, Nfkb2, Nfkbia, Nfkbid, Nfkbie, Nfkbiz, Nfx1, Ngly1, Nhlrc2, Nkiras2, Nlrp3, Nme6, Nmral1, Nmt1, Nod1, Nol10, Nol6, Nop16, Nop56, Nostrin, Nox1,
Npc1, Nqo2, Nr1d1, Nr6a1, Nrbp1, Nrf1, Nrg4, Nrp2, Nsf, Nsmaf, Nsmce1, Nsmce2, Nsrp1, Nt5dc3, Nuak1, Nub1, Nucks1, Nudt1, Nudt16, Nudt17, Nudt5, Nudt6, Nuf2, Nufip1, Nup85,
Nusap1, Nvl, Nxpe3, Nxt2, Oas1b, Oas1c, Oasl1, Oasl2, Ociad1, Odr4, Oga, Ogfrl1, Oip5, Olr1, Opa1, Opa3, Or10aa1, Or5k8, Orai2, Orc1, Orc3, Orm2, Oser1, Otud4, Otud7b,
Oxsm, P2ry10, P2ry13, P4hb, Pacsin2, Paf1, Pafah1b2, Pagr1b, Paip2, Pak4, Pals1, Pan2, Pan3, Pard6a, Pard6b, Parp11, Parp14, Parp16, Parp3, Parp8, Paxbp1, Pbrm1, Pcbd2, Pcgf5, Pcmtd1,
Pdcd6ip, Pde4d, Pdhb, Pdk1, Pdlim2, Pds5a, Pdxp, Pdzd9, Peds1, Pelo, Per1, Per2, Pex13, Pfkfb4, Pfkp, Pgam1, Pgap2, Pgghg, Phf20, Phf21a, Phkb, Picalm, Pigc, Pigv, Pih1d1,
Pik3ap1, Pik3cb, Pik3r5, Pilrb1, Pimreg, Pisd, Piwil4, Pkmyt1, Pkn1, Pknox1, Pla2g15, Pla2g4a, Pla2g7, Plag1, Plagl2, Plcxd2, Plec, Plek, Plekha2, Plekha4, Plekhj1, Plekho1, Plgrkt, Plin2, Plpp1,
Plppr4, Plscr1, Pmel, Pms1, Pnpla2, Pnpt1, Pnrc1, Pofut1, Poglut1, Poglut2, Pold3, Polg2, Polh, Poll, Polr1a, Polr1c, Polr2a, Polr3a, Polr3gl, Pomgnt1, Pon3, Ppcs, Ppdpf, Ppef2, Ppfia3,
Ppfibp2, Ppid, Ppif, Ppil3, Ppm1a, Ppm1k, Ppp1cc, Ppp1r12a, Ppp1r15a, Ppp1r3f, Ppp2r1a, Ppp2r2d, Ppp2r5c, Ppp2r5d, Ppp3r1, Prdx1, Prdx5, Prdx6, Prex1, Prkag1, Prkar2a, Prkcd, Prkce, Prpf38b, Prpf4b,
Prr13, Prr33, Prx, Psd4, Psen2, Psma1, Psma6, Psmb3, Psmc3, Psmd14, Psme2, Psph, Ptbp1, Ptcd2, Ptcd3, Ptger4, Ptges2, Ptgr1, Ptk2b, Ptp4a1, Ptpn1, Ptpn12, Ptpn2, Ptpn3, Ptprj,
Ptprs, Ptrh2, Pts, Ptx3, Pus10, Pym1, Qser1, Qtgal, R3hdm2, Rab18, Rab21, Rab28, Rab3c, Rab5c, Rabgap1l, Rac1, Rad50, Rad54l, Rad9b, Raf1, Ralbp1, Ralgapa2, Ralgds, Ramacl, Rapgef2,
Raph1, Rarg, Rars2, Rasa2, Rbbp5, Rbbp9, Rbm22, Rbm27, Rbm4, Rbm48, Rbm8a, Rbms1, Rcbtb2, Rela, Relb, Rell1, Relt, Retreg1, Rexo4, Rfx1, Rgp1, Rgs12, Rgs18, Rheb, Rhob,
Rhoq, Rin3, Rmc1, Rmdn1, Rmi1, Rnase6, Rnf10, Rnf121, Rnf145, Rnf149, Rnf169, Rnf170, Rnf181, Rnf19a, Rnf24, Rnf31, Ro60, Rpa3, Rpl13, Rpl13a, Rpl17, Rpl21, Rpl7a, Rpl9-ps1, Rplp1,
Rps15a, Rps27a, Rps27l, Rps29, Rps5, Rps6, Rps6ka1, Rps7, Rptor, Rreb1, Rrp9, Rsph3b, Rsrp1, Rsu1, Rtn4, Rtp4, Rttn, Rubcn, Rubcnl, Rufy3, Runx2, S100a1, S100a13, S100a4, Sacm1l,
Safb2, Samd8, Samtor, Sbf2, Scaf1, Scaf8, Scd4, Sdad1, Sec23a, Sec61g, Sec63, Selenof, Selenok, Senp3, Sephs1, Septin11, Septin2, Serf2, Serpina3f, Serpina3g, Serpinb12, Serpinb9, Sertad3, Sestd1, Set,
Setd3, Sh2d6, Sh3bp1, Sh3bp4, Sh3bp5, Sh3glb1, Sharpin, Shcbp1l, Shkbp1, Shtn1, Siglecg, Sigmar1, Sinhcaf, Ska3, Skil, Slamf7, Slbp, Slc11a1, Slc15a3, Slc16a1, Slc16a3, Slc17a5, Slc1a2, Slc25a12, Slc25a25,
Slc25a4, Slc25a40, Slc25a45, Slc26a2, Slc27a2, Slc29a2, Slc33a1, Slc35a3, Slc35a5, Slc35b2, Slc36a4, Slc37a3, Slc38a1, Slc38a9, Slc43a2, Slc44a1, Slc45a4, Slc4a1ap, Slc71a2, Slc7a11, Slc7a2, Slc9a1, Slc9a8, Slfn2, Slfn4,
Slfn9, Slirp, Slpi, Smad7, Smarcal1, Smarcc2, Smcr8, Smim7, Smpdl3a, Snap29, Snf8, Snrnp40, Snrpa1, Snrpd3, Snrpe, Snx10, Snx11, Socs2, Socs3, Socs5, Sod2, Spag9, Spata6, Spcs2, Sphk1,
Spice1, Spink10, Spmip7, Sppl2a, Spred1, Spred3, Spry1, Spry4, Spsb2, Sptan1, Sqor, Srek1ip1, Srfbp1, Srgap2, Srgn, Srsf4, Srsf9, Ssh2, Ssmem1, St3gal3, St7, St7l, Stag1, Stap1, Stard5,
Stard7, Stat5a, Stat6, Stk10, Stk11, Stk40, Stradb, Stx11, Stx16, Stx18, Stx1b, Stx3, Stx4a, Stxbp6, Styxl1, Sugct, Sumf2, Sumo1, Sun1, Supt5, Supt7l, Surf6, Susd3, Suv39h2, Syne3,
Synj1, Synj2, Sypl2, Szrd1, Tab2, Taf13, Taf6, Tal1, Tamalin, Tanc1, Tbc1d31, Tbc1d4, Tbc1d9b, Tbce, Tbck, Tbk1, Tbkbp1, Tbpl1, Tceanc2, Tcf3, Tcf7l2, Tchh, Tcirg1, Tcp1, Tef,
Telo2, Tent4b, Tes, Tex261, Tex264, Tex48, Tfcp2, Tfg, Tgif1, Tgs1, Thoc1, Thrap3, Thumpd3, Ticrr, Tifa, Timm21, Timm9, Timmdc1, Tjap1, Tlcd1, Tlcd2, Tlcd3a, Tln1, Tlr9, Tm9sf3,
Tm9sf4, Tmbim4, Tmbim6, Tmcc3, Tmco4, Tmed1, Tmed7, Tmem106b, Tmem116, Tmem123, Tmem167, Tmem192, Tmem198b, Tmem219, Tmem222, Tmem232, Tmem242, Tmem266, Tmem270, Tmem33, Tmem38a, Tmem39a, Tmem41b, Tmem59, Tmem63a,
Tmem68, Tmem69, Tmem94, Tmigd1, Tmppe, Tmsb4x, Tnfaip2, Tnfaip3, Tnfsf4, Tnks, Tnpo1, Tnpo3, Tns3, Top3a, Tor1aip1, Tor1aip2, Tpk1, Tpm3, Tpp2, Tpr, Traf1, Traf3ip3, Traf7, Traip, Trappc1,
Trappc10, Trappc6a, Trdmt1, Trgc1, Trim13, Trim24, Trim30a, Trim6, Triobp, Trmo, Trmt10c, Trmt112, Trmt5, Trnt1, Trp53, Trps1, Trpv2, Trub2, Tshz1, Tsku, Tspoap1, Ttbk2, Ttc17, Ttc21a, Ttc39a,
Ttc4, Ttc9c, Tti2, Tuba4a, Tubb2a, Tubb6, Txndc15, Txndc9, Txnip, Txnl1, Txnrd1, Tyrobp, Tyw5, Tzmp1, Uap1, Uba5, Uba7, Ubac2, Ubald1, Ubap2l, Ubash3b, Ubb, Ube2d2a, Ube2e1, Ube2g2,
Ube2q1, Ube2s, Ube3b, Ubfd1, Ubl3, Ubl5, Ubl7, Ublcp1, Ubn1, Ubr4, Ubr5, Uck2, Ucp2, Ufm1, Ufsp2, Ugp2, Ugt1a6a, Unc119, Upf2, Uqcr10, Uqcrq, Urm1, Use1, Usf1, Usp1,
Usp2, Usp32, Usp37, Usp38, Usp4, Usp40, Usp48, Usp49, Usp53, Utp3, Vasp, Vcan, Vcf1, Vdac1, Vdac3, Vhl, Vim, Vipas39, Vipr1, Vmp1, Vps45, Vps53, Vrk2, Vsir, Vti1a,
Vwf, Wasf1, Washc2, Washc3, Wdfy1, Wdpcp, Wdr1, Wdr3, Wdr81, Wdr83, Wdr83os, Wee1, Wif1, Wnk1, Wnt11, Wrap53, Xbp1, Xndc1, Xntrpc, Xpo4, Xpo6, Xrcc4, Yars2, Yipf3, Yju2b,
Yy1, Zbed6, Zbp1, Zbtb18, Zbtb37, Zbtb45, Zc2hc1a, Zc3h11a, Zc3h12a, Zc3h18, Zc3h4, Zc3h7a, Zc3hav1, Zcchc17, Zcwpw1, Zdhhc17, Zdhhc6, Zdhhc7, Zfand1, Zfas1, Zfat, Zfp1, Zfp106, Zfp110, Zfp113,
Zfp148, Zfp169, Zfp184, Zfp217, Zfp26, Zfp263, Zfp318, Zfp324, Zfp383, Zfp397, Zfp408, Zfp472, Zfp516, Zfp574, Zfp607b, Zfp608, Zfp61, Zfp617, Zfp644, Zfp655, Zfp661, Zfp703, Zfp719, Zfp738, Zfp770,
Zfp799, Zfp809, Zfp846, Zfp87, Zfp93, Zfp983, Zgrf1, Zhx2, Zmat5, Zmpste24, Zmym2, Zmym6, Zmynd12, Znfx1, Znrd2, Znrf1, Zpr1, Zscan12, Zwint, Zyx
